Organism: Homo sapiens
Source: SignatureDB (Staudt laboratory)

Genes (40):
- ACTN1
- ASAP2
- ATP8B2
- BIN2
- C1RL
- NOL4L
- CD7
- CD8B
- CCSER2
- TENT5A
- FLNA
- FLT3LG
- FNIP2
- GALNT12
- GNAQ
- HCST
- IL17RA
- IL7R
- INPP1
- ITK
- JAM3
- LEF1
- LGALS2
- LOC283070
- PMEPA1
- CAVIN1
- RAB27A
- RALGDS
- SEMA4C
- SELENOW
- SKI
- STAT4
- TBC1D4
- TEAD1
- STING1
- TNFRSF1B
- TNFRSF25
- TNFSF12
- TNFSF13B
- TTC39B

Set: FOLLICULAR LYMPHOMA IMMUNE RESPONSE1
